Organism: Homo sapiens
Source: HGNC gene groups

Members (5):
TFAP2E, TFAP2C, TFAP2D, TFAP2B, TFAP2A

Gene group: Transcription factor AP-2 family (TFAP2)
References: PMID:16420676.
Identifier: HGNC group 2048
